Organism: Macaca mulatta
Source: Gene Ontology annotations
Aspect: biological process
Evidence codes: IEA electronic annotation

Genes annotated directly (3):
- TREM2 (triggering receptor expressed on myeloid cells 2): involved in, IEA
- MAPK14 (mitogen-activated protein kinase 14): involved in, IEA
- RELA (RELA proto-oncogene, NF-kB subunit): involved in, IEA

GO term: cellular response to lipoteichoic acid
Any process that results in a change in state or activity of a cell (in terms of movement, secretion, enzyme production, gene expression, etc.) as a result of a lipoteichoic acid stimulus; lipoteichoic acid is a major component of the cell wall of gram-positive bacteria and typically consists of a chain of glycerol-phosphate repeating units linked to a glycolipid anchor.
Identifier: GO:0071223
Synonyms: cellular response to LTA
Parent terms: is a response to lipoteichoic acid; is a cellular response to molecule of bacterial origin; is a cellular response to oxygen-containing compound
